# COL1A2

Organism: Homo sapiens
Source: miEAA, NPInter mature

microRNAs (95):
- hsa-miR-10a-3p
- hsa-miR-1205
- hsa-miR-1206
- hsa-miR-1224-3p
- hsa-miR-1226-3p
- hsa-miR-1244
- hsa-miR-1248
- hsa-miR-1251-5p
- hsa-miR-125a-3p
- hsa-miR-125b-1-3p
- hsa-miR-1289
- hsa-miR-1294
- hsa-miR-1297
- hsa-miR-1304-5p
- hsa-miR-130a-3p
- hsa-miR-146a-3p
- hsa-miR-148a-3p
- hsa-miR-148b-3p
- hsa-miR-181c-3p
- hsa-miR-1909-3p
- hsa-miR-1912-3p
- hsa-miR-196a-3p
- hsa-miR-196b-3p
- hsa-miR-202-3p
- hsa-miR-203a-3p
- hsa-miR-2052
- hsa-miR-21-3p
- hsa-miR-2117
- hsa-miR-22-3p
- hsa-miR-223-3p
- hsa-miR-26a-2-3p
- hsa-miR-26b-3p
- hsa-miR-29a-3p
- hsa-miR-29b-2-5p
- hsa-miR-29c-3p
- hsa-miR-3065-3p
- hsa-miR-3149
- hsa-miR-3153
- hsa-miR-3156-5p
- hsa-miR-3183
- hsa-miR-3190-5p
- hsa-miR-3192-5p
- hsa-miR-32-3p
- hsa-miR-330-3p
- hsa-miR-367-3p
- hsa-miR-371a-3p
- hsa-miR-373-3p
- hsa-miR-374b-3p
- hsa-miR-376a-5p
- hsa-miR-379-3p
- hsa-miR-409-3p
- hsa-miR-4254
- hsa-miR-4270
- hsa-miR-4309
- hsa-miR-4319
- hsa-miR-4329
- hsa-miR-4458
- hsa-miR-4465
- hsa-miR-449b-3p
- hsa-miR-4500
- hsa-miR-490-3p
- hsa-miR-492
- hsa-miR-495-3p
- hsa-miR-496
- hsa-miR-497-3p
- hsa-miR-498-5p
- hsa-miR-500a-3p
- hsa-miR-504-5p
- hsa-miR-513c-5p
- hsa-miR-514b-3p
- hsa-miR-516a-3p
- hsa-miR-532-3p
- hsa-miR-543
- hsa-miR-544a
- hsa-miR-544b
- hsa-miR-548l
- hsa-miR-548o-3p
- hsa-miR-593-3p
- hsa-miR-607
- hsa-miR-616-3p
- hsa-miR-619-3p
- hsa-miR-621
- hsa-miR-623
- hsa-miR-629-3p
- hsa-miR-631
- hsa-miR-634
- hsa-miR-642a-5p
- hsa-miR-656-3p
- hsa-miR-665
- hsa-miR-7-2-3p
- hsa-miR-767-3p
- hsa-miR-769-3p
- hsa-miR-888-3p
- hsa-miR-942-5p
- hsa-miR-98-5p
